Organism: Danio rerio
Source: FishEnrichr library Anatomy GeneRIF Predicted zscore
Set type: genes predicted for the term from their co-expression with genes already linked to it

Genes (39):
- pax5 (paired box 5)
- pmaip1 (phorbol-12-myristate-13-acetate-induced protein 1)
- hps5 (HPS5 biogenesis of lysosomal organelles complex 2 subunit 2)
- tlr20.2 (toll-like receptor 20, tandem duplicate 2)
- aldh8a1 (aldehyde dehydrogenase 8 family, member A1)
- selp (selectin P)
- csf3a (colony stimulating factor 3 (granulocyte) a)
- tnfa (tumor necrosis factor a (TNF superfamily, member 2))
- klf2b (KLF transcription factor 2b)
- cebpa (CCAAT enhancer binding protein alpha)
- arl6ip1 (ARL6 interacting reticulophagy regulator 1)
- wt1a (WT1 transcription factor a)
- cpa5 (carboxypeptidase A5)
- tlr1 (toll-like receptor 1)
- mef2cb (myocyte enhancer factor 2cb)
- pth4 (parathyroid hormone 4)
- tlr2 (toll-like receptor 2)
- scinlb (scinderin like b)
- cnr2 (cannabinoid receptor 2)
- tlr3 (toll-like receptor 3)
- slc3a2a (solute carrier family 3 member 2a)
- ponzr1 (plac8 onzin related protein 1)
- fgf23 (fibroblast growth factor 23)
- mafba (MAF bZIP transcription factor Ba)
- srgap2 (SLIT-ROBO Rho GTPase activating protein 2)
- mpx (myeloid-specific peroxidase)
- cxcr4b (C-X-C motif chemokine receptor 4b)
- fli1rs (Fli-1 proto-oncogene, ETS transcription factor-related sequence)
- fgf5 (fibroblast growth factor 5)
- spi1b (Spi-1 proto-oncogene b)
- stat3 (signal transducer and activator of transcription 3 (acute-phase response factor))
- tmsb4x (thymosin beta 4 X-linked)
- irf8 (interferon regulatory factor 8)
- anxa4 (annexin A4)
- fzd2 (frizzled class receptor 2)
- mmp25b (matrix metallopeptidase 25b)
- lmo2 (LIM domain only 2 (rhombotin-like 1))
- runx1 (RUNX family transcription factor 1)
- csrp1a (cysteine and glycine rich protein 1a)

Set: blood island
